microRNA set: long-chain fatty acid metabolic process (GO:0001676)
Species: Rattus norvegicus
Database: miEAA, GO Annotations indirect mature

microRNAs (4):
rno-miR-107-3p, rno-miR-132-3p, rno-miR-212-3p, rno-miR-34a-5p
